# immunodeficiency 53

Organism: Rattus norvegicus
Source: Alliance of Genome Resources disease annotations
Evidence codes: IEA electronic annotation

A combined T cell and B cell immunodeficiency characterized by recurrent upper and lower respiratory infections, increase in the CD4+ T cell to CD8+ T cell ratio, impaired T-cell proliferative responses to multiple antigens, and impaired ability to produce specific immunoglobulins that has material basis in homozygous or compound heterozygous mutation in the RELB gene on chromosome 19q13.32.

Associated genes (1):
- Relb (RELB proto-oncogene, NF-kB subunit): implicated via orthology, IEA based on RELB (Hsa)

Identifier: DOID:0111992
Synonyms: IMD53
Parent terms: is a autosomal recessive disease; is a combined T cell and B cell immunodeficiency
